microRNA set: cardiac right atrium morphogenesis
Species: Homo sapiens
Database: miEAA, miRPathDB GO Biological process mature

microRNAs (1):
hsa-miR-30a-5p
